oculocutaneous albinism type VII
Danio rerio, Alliance of Genome Resources disease annotations

An oculocutaneous albinism that has material basis in an autosomal recessive mutation of C10orf11 on chromosome 10q22.2-q22.3.

Identifier: DOID:0070100
Synonyms: OCA7; oculocutaneous albinism type 7
Parent terms: is a Nonsyndromic Oculocutaneous Albinism
Evidence codes: IEA electronic annotation

Associated genes (1):
- lrmda (leucine rich melanocyte differentiation associated): implicated via orthology, IEA based on LRMDA (Hsa)
